Organism: Homo sapiens
Source: Harmonizome dataset GeneSigDB Published Gene Signatures
Set type: PubMedID
Association: gene-PubMedID associations by PubMedID of publication reporting gene signature
Measurement: association by data aggregation

Genes (37):
ANP32A, ARL4A, CCNG2, CORO2B, CTSB, DHCR7, E2F8, ENTREP3, FOXC2, GAS1, GCH1, GNB1, GPANK1, HELLS, HOXC8, HUS1, IFITM2, IL11, ITGA5, MAP3K7, MDM2, MYBL2, PDCD4, PHLDA1, POLR1H,
PRKCQ, PSPC1, RGS16, RWDD4, SEC24B, SELENOP, SIX4, SLC20A1, SURF6, TGFB1, TK2, UBALD2

Gene set: 15650270-Table1
Study: PMID:15650270
Link: http://genesigdb.org/genesigdb/signaturedetail.jsp?signatureId=15650270-Table1
